LBX1 (ladybird homeobox 1)
Homo sapiens, ChEA3 tissue library, upper GI

Content: genes co-expressed with the factor in samples of this tissue

Co-expressed genes (300):
PVALEF, NIPA2P1, RP11-113K21.3, TRAJ54, LY6L, RP11-265D19.6, CTC-312O10.2, RP11-10K17.3, RP11-807E13.2, RP11-550I24.3, TRPC5OS, SLC6A21P, PARP1P2, SPATA20P1, CTD-3187F8.12, RP11-506K19.1, RP11-100G15.10, VWFP1, AC103563.4, NBPF7P, RP13-228J13.10, HMGN2P20, GS1-600G8.4, RP11-119F19.4, FAM74A3,
OR5BT1P, RNF126P1, REG3G, AC055876.1, RP11-645C24.4, OR6E1P, RP11-96A1.4, CPSF1P1, CYP4A27P, CICP4, IMPA1P1, VENTXP6, TMSB4XP6, ADAM21P1, RPL29P23, CDRT15, RP11-690I21.3, OR52V1P, IGHE, RP5-1065J22.4, RP11-193F5.4, AC114737.3, MRPS6P2, RP11-402G3.3, RP11-58C22.1,
ENPP7P7, TRBV27, RP11-392E22.5, TUBA3E, PCBP2P1, RNF2P1, RP11-73B2.6, RP11-262H14.11, AL450992.6, TP53TG3D, SIGLEC22P, SNX18P26, FAM91A3P, TSSK1B, TSSK2, IGKJ3, TRBV11-1, RP5-1173I20.1, WHR1B, CPO, PRR13P1, AF001550.9, MT1CP, RP11-986G18.3, AC007389.1,
TUBA3D, RP11-274B21.13, RP11-69H7.2, CYP2G1P, RAB40AL, DUXAP8, BTG1P1, HMGN2P36, RP11-343C2.9, CTD-2285G11.1, TRGV2, CLDN34, ENPP7P2, RP11-477J21.2, RP11-404P21.9, CICP16, DPPA2P4, OR1H1P, GPR79P, CH17-478G19.2, FAM90A12, SAA4, PPP1R2P1, NLRP3P1, RP11-402G3.5,
RP11-192N10.2, MTATP6P29, IFITM4P, RP11-1036E20.7, MRPL42P4, AC010642.2, RP11-440I14.4, OR5BK1P, OR8T1P, AC003958.1, KRT41P, RP11-231I13.2, AC093724.2, RP11-613H2.1, RP11-157L3.6, SFTA3, IGKJ2, SPTLC1P1, RP11-55J15.2, RP11-369J21.13, RP11-23J9.6, AC010547.9, RP11-84A14.6, BMS1P3, IGKJ4,
XXBAC-BPG181B23.6, AC027682.1, AGAP13P, AP005242.1, OR7E28P, LDC1P, CTD-2313N18.7, AC012501.3, SLC25A24P1, RP11-15B24.3, AQP2, RP13-210D15.9, HPD, RP11-403I13.9, NBPF5P, CYP4A26P, RP11-141C7.5, C5orf67, UBE2L4, UBE2L2, HMGN2P38, RP11-618P13.1, AC096579.13, RP11-885B4.2, TTN,
HNRNPA1P7, SPDYE18, MYBPC1, RP13-644M16.4, ANTXRLP1, PRAC2, BP-2171C21.2, RPL23AP1, ACOT6, GOLGA2P2Y, RP11-303G3.6, CTD-2547E10.6, RP11-763B22.7, RP11-132M7.2, RP11-495P10.10, CEACAM20, AC018804.6, GCSHP3, IGHGP, SAA2-SAA4, DEFB109B, RP11-702H23.2, PRSS51, CYP4F25P, BMS1P7,
HMGN2P27, RBMY2CP, RBMY2DP, AC131097.4, AC007272.3, RP11-1221G12.2, RP11-1281K21.2, RP11-403I13.4, ZBTB32, FAM25BP, MT1DP, IGKJ1, CTC-250P20.2, ANKRD20A17P, NDUFV2P1, CSPG4P13, HCG22, FRG2KP, AP002884.2, TRIM17, PFN1P10, KRT18P60, PDZK1P1, PKD1L3, ULK4P2,
XXBAC-BPG32J3.20, AC004840.8, KRTAP5-2, ANTXRL, RP3-511B24.5, AC243587.1, HMGN2P5, DDIT4L, ANKRD18CP, RBMY2AP, NUP210P3, RP11-123K3.4, RP6-24A23.6, IFNWP19, AC004381.8, HHATL, GAPDHS, RP11-100G15.12, RP3-369A17.2, RP11-454P7.3, RP11-290L1.6, SIGLEC6, PGBD4P3, RP11-236F9.2, RP11-848G14.2,
KRT18P7, RP11-50E11.2, RP3-465N24.5, RP11-23J9.7, RP11-12A20.11, OOSP1, HSFY2, PARP4P3, BMS1P21, RPL23AP51, RBMY2BP, TRGV3, RP11-27I1.4, RP11-403P17.5, OR6F1, RP11-322N21.2, ADAM21, AKR1C8, RNY4P13, DRC11L, CALML3, UOX, AC103563.7, UBE2Q2P11, TPBGL,
RP11-752G15.4, YTHDF3, AC092573.2, ORM1, GKN3P, GRIFIN, RP11-119D9.4, XX-FW81066F1.2, OR5BA1P, CRP, TRGV5, ZNF705EP, RP11-74M13.5, MED28P7, AC144568.4, CCND2P1, RP11-474N8.9, FGL1, CTD-2583A14.9, MYH7, ST3GAL1P1, RP11-403F21.4, RP11-508N22.9, GOLGA8M, IGKV3OR2-268,
NBEAP3, LA16C-60H5.7, CSPG4P5, CDRT15P1, CAPN3, C3orf85, ENPP7P4, MRPL35P3, FAM25C, HCG27, C8B, BLID, MYOT, DPYS, CACNA1S, AC068831.11, SERTM2, TRGV4, KRT8P46, LRRC37A15P, RP11-346M5.1, TRAV8-5, AL365273.1, FMO7P, FDPSP7
